Relations of Homo sapiens CDH3 in curated interaction databases, through Pathway Commons

CDH3 interacts with AP2M1 (IntAct/BioGRID) [PMID 24189400]; CDH1 (BioGRID) [PMID 10910767]; CFTR (IntAct/BioGRID) [PMID 26618866]; CLEC4D (BioGRID) [PMID 34709727]; CTNNA1 (BioGRID/HPRD) [PMID 1924379, 10381631, 10910767]; CTNNA3 (IntAct/BioGRID) [PMID 28514442, 33961781]; CTNNB1 (BioGRID/HPRD) [PMID 10381631, 10910767, 11889072, 23180380, 27684187, 33961781]; CTNND1 (BioGRID/HPRD) [PMID 8660921, 23180380]; ELK1 (IntAct/BioGRID) [PMID 31980649]; GPC1 (BioGRID) [PMID 27576135]; GRB10 (IntAct/BioGRID) [PMID 31980649]; IGF1R (IntAct) [PMID 21317933]; JUP (BioGRID) [PMID 10910767]; PCDHGB1 (IntAct/BioGRID) [PMID 28514442, 33961781]; PTEN (BioGRID) [PMID 30631154]; RHOA (IntAct/BioGRID) [PMID 31980649]; RPS14P3 (BioGRID) [PMID 33961781]; SMAD4 (BioGRID) [PMID 31932471]; TAX1BP3 (BioGRID) [PMID 33961781]; YAP1 (IntAct) [PMID 21376238]; ZBTB17 (BIND) [PMID 16142238].